PMC7746233-elife-61405-fig6-data1.xlsx-Fig6D Unique Down-Cluster Str
Homo sapiens, Enrichr library Rummagene signatures

Study: PMC7746233
Set type: gene sets mined from supplementary tables of open-access papers
Resource: https://rummagene.com/

Labelled down (159):
GATA2, SMIM12, MKNK2, SLC25A4, TMCC2, CD48, CEP57L1, ATG10, COPS7A, RAC2, BNIP3, SULT1B1, ELMO2, PSKH1, NECAP2, NUDT2, MEF2C, GYPE, UCP2, PGPEP1, CYB5R5, FAXDC2, FUZ, RPP25L, TREML2,
NMT2, SPHK2, EAF2, CCDC34, ALS2, OBI1, KDM5B, ST6GALNAC4, GMPPA, NIT1, TMEM129, CEP131, CDIPT, PMS1, DNAJB1, SLC33A2, FAAP100, NR3C2, MRPL12, PCYT2, NDUFA8, NEU1, ADAM22, CYB5R1, VIPAS39,
MS4A3, SHMT1, RPUSD3, SCAMP5, LDAH, ASTN2, UGDH, CEP78, WRNIP1, TESMIN, KLRG1, TIPE2, RFXANK, SH2D1B, SPC25, DNAAF5, COQ8B, SLAMF6, SPOUT1, HDDC3, RAB37, NUDT16, FANCE, CCDC61, CDC42EP2,
FAM86B2, FOCAD, TTC5, TCTN3, TMEM101, ICAM5, SELPLG, UBR3, FLRT2, NOSTRIN, CD79B, GYPA, HMGCL, CBR1, TDRKH, EXOC1, SLC25A11, EEF2K, FES, LIPE, SAMD9L, COA3, EPDR1, FHL2, CPED1,
PNPO, PDE3A, TEF, CEP70, KYAT3, POLA2, GYPB, PLD1, SDE2, ATPSCKMT, BRSK1, PIGP, FAM86B1, SLA, TMEM160, SLC25A29, ANO7, RWDD2B, STUM, PSMB5, SWT1, FREM1, OGG1, PREB, TNFSF13B,
EFNA5, COG6, ZNF296, ABCC10, SLC29A2, ASAP3, LRRC20, GFM2, CMAS, MTHFR, KIAA0319L, EEFSEC, SRRD, EHMT2, RDH10, STX3, UBC, PCDH10, TMEM63B, ATP7B, SRBD1, EEF2KMT, EHHADH, ACOT13, CBX2,
MPV17L2, INKA1, PLA2G4A, RINL, NT5DC1, FIG4, PYCR3, LIPH, NR2F6
